# negative regulation of MAP kinase activity

Organism: Rattus norvegicus
Source: Gene Ontology annotations
Aspect: biological process
Evidence codes: ISS sequence or structural similarity

Any process that stops, prevents, or reduces the frequency, rate or extent of MAP kinase activity.

Genes annotated directly (3):
- Cdk5rap3 (CDK5 regulatory subunit associated protein 3): involved in, ISS
- Lyn (LYN proto-oncogene, Src family tyrosine kinase): involved in, ISS
- Rgs14 (regulator of G-protein signaling 14): involved in, ISS

Further genes annotated to more specific terms (3):
- Pdcd4 (programmed cell death 4)
- Dnaja1 (DnaJ heat shock protein family (Hsp40) member A1)
- Mapk8ip1 (mitogen-activated protein kinase 8 interacting protein 1)

Identifier: GO:0043407
Synonyms: down regulation of MAPK activity; down-regulation of MAPK activity; downregulation of MAPK activity; negative regulation of mitogen activated protein kinase activity; negative regulation of mitogen-activated protein kinase activity
Parent terms: is a regulation of MAP kinase activity; is a negative regulation of MAPK cascade; is a negative regulation of protein serine/threonine kinase activity
Child terms with annotated genes: negative regulation of JUN kinase activity (3)
